# Myoclonic Epilepsy

Organism: Homo sapiens
Source: Enrichr library DisGeNET
Set type: genes associated with a disease
Resource: https://www.disgenet.org

Genes (42):
ARSA, ARX, BRD2, CACNA1A, CACNB4, CDKL5, CERS1, CHD2, CSNK2B, CSTB, DIRAS1, EPM2A, FOLR1, GBA1, GLUD1, INPP4A, KCNA2, KCNA3, KCNMB3, KIF5A, MT-CO2, MT-ND5, MT-TK, NDUFA1, PMP22,
POLG, POMC, PPR1, PPR2, RAPGEF2, RARS2, SAMD12, SCARB2, SCN1A, SCN2A, SCN8A, SCN9A, SLC1A6, SLC25A22, STXBP1, TCOF1, TNRC6A
